Arginine and proline metabolism
Saccharomyces cerevisiae, YeastEnrichr library KEGG 2019

Set type: genes taking part in a curated pathway

Genes (20):
AAT1, AAT2, ALD4, ALD5, ALD6, AMD2, CAR1, CAR2, FCY1, FMS1, HFD1, PRO1, PRO2, PRO3, PUT1, PUT2, SPE1, SPE2, SPE3, SPE4
